TMED1
Homo sapiens, miEAA, miRTarBase mature

microRNAs (4):
hsa-miR-124-3p hsa-miR-16-5p hsa-miR-30a-5p hsa-miR-486-5p
